microRNA set: Herpes simplex virus 1 infection
Species: Rattus norvegicus
Database: miEAA, KEGG mature

microRNAs (28):
- rno-miR-199a-5p
- rno-miR-27a-3p
- rno-miR-133a-3p
- rno-miR-34a-5p
- rno-miR-16-5p
- rno-miR-145-5p
- rno-miR-146a-5p
- rno-miR-351-3p
- rno-miR-203a-3p
- rno-miR-190a-5p
- rno-miR-98-5p
- rno-miR-30a-5p
- rno-miR-1-3p
- rno-miR-542-3p
- rno-miR-29a-3p
- rno-miR-30b-5p
- rno-miR-27b-3p
- rno-miR-181a-5p
- rno-miR-200a-3p
- rno-miR-21-5p
- rno-miR-344b-1-3p
- rno-miR-384-5p
- rno-miR-30c-1-3p
- rno-miR-15b-5p
- rno-miR-144-3p
- rno-miR-30c-5p
- rno-let-7i-5p
- rno-miR-9a-5p
